# high temperature induced L1 arrest WBPhenotype:0001986

Organism: Caenorhabditis elegans
Source: WormEnrichr library RNAi Phenotypes WormBase 2018
Set type: genes associated with a phenotype

Genes (9):
- C09G4.4 (uncharacterized protein)
- isw-1 (Chromatin-remodeling complex ATPase chain isw-1)
- lin-35 (Retinoblastoma-like protein homolog lin-35)
- mes-2 (Histone-lysine N-methyltransferase mes-2)
- mes-3 (Polycomb protein mes-3)
- mes-4 (Histone-lysine N-methyltransferase mes-4)
- mes-6 (Polycomb protein mes-6)
- mrg-1 (Mortality factor related protein 1)
- sumv-2 (Protein sumv-2)
